Gene list: Tall stature
Species: Homo sapiens
Database: Enrichr library DisGeNET
Set type: genes associated with a disease
Resource: https://www.disgenet.org

Genes (44):
ABAT, AGGF1, AGPAT2, AIP, APC2, BSCL2, CBS, CYP11B1, CYP19A1, DIS3L2, DNMT3A, EED, EZH2, FBN1, FGFR3, GPC3, GPC4, GPR101, HERC1, LHCGR, LRP4, MC2R, MGAT2, NFIX, NPR2,
NSD1, PIGL, PLOD1, POF1B, POR, PTCH1, PYROXD1, SETD2, SHANK3, SLC6A8, SMS, SOST, SRY, SUZ12, TGFB2, TGFB3, TGFBR1, TGFBR2, TRIM32
